microRNA set: XYLB
Species: Homo sapiens
Database: miEAA, miRTarBase mature

microRNAs (4):
hsa-miR-183-3p, hsa-miR-889-3p, hsa-miR-4452, hsa-miR-8081
